# C2H2 zinc finger domain binding (GO:0070742)

Organism: Homo sapiens
Source: miEAA, GO Annotations indirect mature

microRNAs (300):
hsa-let-7a-2-3p, hsa-let-7a-5p, hsa-let-7b-5p, hsa-let-7c-3p, hsa-let-7c-5p, hsa-let-7d-5p, hsa-let-7e-5p, hsa-let-7f-5p, hsa-let-7g-3p, hsa-let-7g-5p, hsa-let-7i-5p, hsa-miR-1-3p, hsa-miR-106a-5p, hsa-miR-107, hsa-miR-10a-3p, hsa-miR-1199-5p, hsa-miR-122b-5p, hsa-miR-1236-3p, hsa-miR-124-3p, hsa-miR-1244, hsa-miR-1245b-3p, hsa-miR-1252-3p, hsa-miR-1253, hsa-miR-125b-5p, hsa-miR-126-5p,
hsa-miR-1266-3p, hsa-miR-1277-5p, hsa-miR-1285-3p, hsa-miR-1292-3p, hsa-miR-1296-3p, hsa-miR-1297, hsa-miR-1304-5p, hsa-miR-1305, hsa-miR-142-3p, hsa-miR-145-5p, hsa-miR-1468-3p, hsa-miR-154-5p, hsa-miR-155-3p, hsa-miR-15a-5p, hsa-miR-16-1-3p, hsa-miR-16-5p, hsa-miR-17-3p, hsa-miR-17-5p, hsa-miR-181a-2-3p, hsa-miR-181a-5p, hsa-miR-181b-5p, hsa-miR-181c-5p, hsa-miR-181d-5p, hsa-miR-1827, hsa-miR-185-5p,
hsa-miR-186-5p, hsa-miR-18a-3p, hsa-miR-190a-3p, hsa-miR-192-5p, hsa-miR-193a-5p, hsa-miR-193b-3p, hsa-miR-194-5p, hsa-miR-196a-3p, hsa-miR-196a-5p, hsa-miR-196b-5p, hsa-miR-19a-5p, hsa-miR-19b-1-5p, hsa-miR-19b-2-5p, hsa-miR-202-3p, hsa-miR-202-5p, hsa-miR-204-5p, hsa-miR-2052, hsa-miR-212-3p, hsa-miR-215-5p, hsa-miR-218-5p, hsa-miR-219a-5p, hsa-miR-221-3p, hsa-miR-221-5p, hsa-miR-222-3p, hsa-miR-222-5p,
hsa-miR-224-5p, hsa-miR-2276-5p, hsa-miR-23b-3p, hsa-miR-24-3p, hsa-miR-25-3p, hsa-miR-26a-5p, hsa-miR-26b-5p, hsa-miR-27a-3p, hsa-miR-27b-3p, hsa-miR-29b-3p, hsa-miR-302a-3p, hsa-miR-302b-5p, hsa-miR-302d-5p, hsa-miR-302f, hsa-miR-30a-3p, hsa-miR-30d-3p, hsa-miR-30e-3p, hsa-miR-31-5p, hsa-miR-3143, hsa-miR-3150b-3p, hsa-miR-3156-3p, hsa-miR-3164, hsa-miR-3187-5p, hsa-miR-3190-3p, hsa-miR-3191-5p,
hsa-miR-3199, hsa-miR-32-5p, hsa-miR-3200-5p, hsa-miR-320a-3p, hsa-miR-320b, hsa-miR-323a-3p, hsa-miR-324-3p, hsa-miR-326, hsa-miR-329-3p, hsa-miR-330-5p, hsa-miR-331-3p, hsa-miR-331-5p, hsa-miR-335-3p, hsa-miR-335-5p, hsa-miR-337-3p, hsa-miR-33a-5p, hsa-miR-33b-3p, hsa-miR-33b-5p, hsa-miR-340-3p, hsa-miR-340-5p, hsa-miR-34a-5p, hsa-miR-34c-3p, hsa-miR-3529-3p, hsa-miR-3606-3p, hsa-miR-3613-3p,
hsa-miR-362-3p, hsa-miR-363-3p, hsa-miR-365a-3p, hsa-miR-365a-5p, hsa-miR-365b-3p, hsa-miR-365b-5p, hsa-miR-3662, hsa-miR-367-3p, hsa-miR-3681-5p, hsa-miR-3685, hsa-miR-3688-3p, hsa-miR-3692-3p, hsa-miR-370-3p, hsa-miR-371a-5p, hsa-miR-371b-5p, hsa-miR-372-5p, hsa-miR-373-3p, hsa-miR-373-5p, hsa-miR-375-3p, hsa-miR-3929, hsa-miR-3941, hsa-miR-3978, hsa-miR-410-3p, hsa-miR-421, hsa-miR-4252,
hsa-miR-4257, hsa-miR-4261, hsa-miR-4262, hsa-miR-4282, hsa-miR-4301, hsa-miR-4303, hsa-miR-4330, hsa-miR-4418, hsa-miR-4434, hsa-miR-4445-3p, hsa-miR-4445-5p, hsa-miR-4450, hsa-miR-4458, hsa-miR-4460, hsa-miR-4478, hsa-miR-449a, hsa-miR-4500, hsa-miR-4516, hsa-miR-452-5p, hsa-miR-455-3p, hsa-miR-4637, hsa-miR-4649-3p, hsa-miR-4678, hsa-miR-4698, hsa-miR-4720-3p,
hsa-miR-4722-5p, hsa-miR-4727-3p, hsa-miR-4738-3p, hsa-miR-4755-3p, hsa-miR-4775, hsa-miR-4782-3p, hsa-miR-4784, hsa-miR-4786-3p, hsa-miR-4793-3p, hsa-miR-4795-3p, hsa-miR-4796-3p, hsa-miR-4804-3p, hsa-miR-485-5p, hsa-miR-490-3p, hsa-miR-490-5p, hsa-miR-491-5p, hsa-miR-493-5p, hsa-miR-495-3p, hsa-miR-498-5p, hsa-miR-5003-3p, hsa-miR-5003-5p, hsa-miR-5006-5p, hsa-miR-500b-3p, hsa-miR-5011-5p, hsa-miR-504-5p,
hsa-miR-505-3p, hsa-miR-505-5p, hsa-miR-506-3p, hsa-miR-506-5p, hsa-miR-508-3p, hsa-miR-508-5p, hsa-miR-509-3-5p, hsa-miR-509-5p, hsa-miR-513a-3p, hsa-miR-513c-3p, hsa-miR-5189-5p, hsa-miR-518a-5p, hsa-miR-518c-5p, hsa-miR-5197-3p, hsa-miR-527, hsa-miR-532-3p, hsa-miR-543, hsa-miR-548ah-3p, hsa-miR-548aj-5p, hsa-miR-548al, hsa-miR-548am-3p, hsa-miR-548ar-3p, hsa-miR-548aw, hsa-miR-548e-5p, hsa-miR-548f-5p,
hsa-miR-548g-5p, hsa-miR-548o-3p, hsa-miR-548x-5p, hsa-miR-5681b, hsa-miR-5692a, hsa-miR-5703, hsa-miR-591, hsa-miR-603, hsa-miR-6077, hsa-miR-6083, hsa-miR-610, hsa-miR-612, hsa-miR-615-3p, hsa-miR-616-5p, hsa-miR-618, hsa-miR-627-3p, hsa-miR-629-3p, hsa-miR-633, hsa-miR-642a-5p, hsa-miR-648, hsa-miR-6502-3p, hsa-miR-651-3p, hsa-miR-6511b-5p, hsa-miR-6512-3p, hsa-miR-656-3p,
hsa-miR-661, hsa-miR-665, hsa-miR-671-5p, hsa-miR-6720-5p, hsa-miR-6751-3p, hsa-miR-6760-5p, hsa-miR-6764-3p, hsa-miR-6766-3p, hsa-miR-6777-3p, hsa-miR-6804-5p, hsa-miR-6808-5p, hsa-miR-6811-5p, hsa-miR-6820-3p, hsa-miR-6824-3p, hsa-miR-6827-3p, hsa-miR-6830-3p, hsa-miR-6835-3p, hsa-miR-6847-5p, hsa-miR-6849-3p, hsa-miR-6849-5p, hsa-miR-6857-5p, hsa-miR-6860, hsa-miR-6869-5p, hsa-miR-6878-5p, hsa-miR-6882-5p,
hsa-miR-6884-5p, hsa-miR-6892-3p, hsa-miR-6893-5p, hsa-miR-7-5p, hsa-miR-7152-5p, hsa-miR-7159-3p, hsa-miR-7160-5p, hsa-miR-744-5p, hsa-miR-760, hsa-miR-766-3p, hsa-miR-769-3p, hsa-miR-769-5p, hsa-miR-7703, hsa-miR-8052, hsa-miR-8055, hsa-miR-8485, hsa-miR-877-3p, hsa-miR-877-5p, hsa-miR-891b, hsa-miR-892c-5p, hsa-miR-92a-3p, hsa-miR-92b-3p, hsa-miR-939-3p, hsa-miR-940, hsa-miR-98-5p
